ethinyl estradiol TTD 00007915
Homo sapiens, Enrichr library DSigDB

Set type: genes related to a drug: targets, kinase assay hits, perturbation signatures and literature links
Resource: http://tanlab.ucdenver.edu/DSigDB/DSigDBv1.0/

Genes (21):
- AR (androgen receptor)
- CASP1 (caspase 1)
- CXCL8 (C-X-C motif chemokine ligand 8)
- CYP1A2 (cytochrome P450 family 1 subfamily A member 2)
- CYP2C19 (cytochrome P450 family 2 subfamily C member 19)
- CYP2C9 (cytochrome P450 family 2 subfamily C member 9)
- CYP2D6 (cytochrome P450 family 2 subfamily D member 6 (gene/pseudogene))
- CYP3A4 (cytochrome P450 family 3 subfamily A member 4)
- ESR1 (estrogen receptor 1)
- GMNN (geminin DNA replication inhibitor)
- HSPB1 (heat shock protein family B (small) member 1)
- IDH1 (isocitrate dehydrogenase (NADP(+)) 1)
- KCNQ1 (potassium voltage-gated channel subfamily Q member 1)
- NLRP1 (NLR family pyrin domain containing 1)
- NLRP3 (NLR family pyrin domain containing 3)
- NR1H4 (nuclear receptor subfamily 1 group H member 4)
- NR1I2 (nuclear receptor subfamily 1 group I member 2)
- NR1I3 (nuclear receptor subfamily 1 group I member 3)
- NR3C1 (nuclear receptor subfamily 3 group C member 1)
- PPARD (peroxisome proliferator activated receptor delta)
- TDP1 (tyrosyl-DNA phosphodiesterase 1)
